Disease: Bartter disease type 4A
Species: Rattus norvegicus
Database: Rat Genome Database disease ontology annotations
Description: A Bartter disease that has material basis in homozygous or compound heterozygous mutation in the BSND gene on chromosome 1p32.
Identifier: DOID:0110145
Synonyms: BARTS4A; Bartter syndrome type 4A; BARTTER SYNDROME, TYPE 4A, NEONATAL, WITH SENSORINEURAL DEAFNESS; BSND; BSND-RELATED CONDITION
Parent terms: is a sensorineural hearing loss; is a Bartter disease
Evidence codes: ISO sequence orthology; ISS sequence or structural similarity

Genes annotated directly (1):
- Bsnd (barttin CLCNK type accessory subunit beta): ISO from CTD; ISO from OMIM; ISO from ClinVar PMID:11734858; 1 more
